# Cytoplasmic foci

Organism: Mus musculus
Source: miEAA, RNALocate mature

microRNAs (1):
- mmu-miR-21a-5p
